Organism: Drosophila melanogaster
Source: Alliance of Genome Resources curated wild-type expression

Genes expressed here (4):
- Gli (Gliotactin): (larval stage, in situ reporter) PMID:22351615
- moody (moody): (prepupal stage P3, in situ reporter) PMID:29726932; (larval stage, in situ reporter) PMID:22351615; 6 more
- path (pathetic): (third instar larval stage, in situ reporter) PMID:29726932; (prepupal stage, in situ reporter) PMID:29726932; 11 more
- spin (spinster): (third instar larval stage, in situ reporter) PMID:21562262

Structure: embryonic/larval carpet glial cell
Very large glial cell of the basal embryonic/larval eye disc that also extends through the optic stalk (Edwards and Meinertzhagen, 2010). There are two per eye disc, each covering approximately half of the differentiated part of the disc, with their nuclei generally being found at the posterior end of the imaginal disc, but always posterior to the differentiating neurons (Silies et al., 2007). The glial substrate formed by the carpet glia separates the basal-most migrating glia from the more apical ones (Silies et al., 2007). These cells migrate inwards to give rise to the adult carpet glial cells.
Identifier: FBbt:00100529
Parent terms: is a larval retinal basal glial cell; is a embryonic/larval PNS subperineurial glial cell; is a glial cell of eye-antennal disc
